Organism: Homo sapiens
Source: miEAA, NPInter precursor

microRNAs (1):
- hsa-mir-150

microRNA set: NONHSAG032218
